Organism: Homo sapiens
Source: DSigDB
Evidence: kinase inhibitor profiling, Roche panel

Targets (12):
- CDC7 (cell division cycle 7): Ki 0.316228 nM
- CDK5 (cyclin dependent kinase 5): Ki 12.5893 nM
- CDK8 (cyclin dependent kinase 8): Ki 1.58489 nM
- CDK9 (cyclin dependent kinase 9): Ki 5.01187 nM
- CLK2 (CDC like kinase 2): Ki 10.0 nM
- CLK4 (CDC like kinase 4): Ki 1.99526 nM
- DYRK1A (dual specificity tyrosine phosphorylation regulated kinase 1A): Ki 10.0 nM
- FLT3 (fms related receptor tyrosine kinase 3): Ki 7.94328 nM
- MAP4K4 (mitogen-activated protein kinase kinase kinase kinase 4): Ki 12.5893 nM
- MINK1 (misshapen like kinase 1): Ki 10.0 nM
- ROCK1 (Rho associated coiled-coil containing protein kinase 1): Ki 5.01187 nM
- ROCK2 (Rho associated coiled-coil containing protein kinase 2): Ki 7.94328 nM

Compound: Kinome_249
